microRNA: hsa-miR-451a
Species: Homo sapiens
Database: ENCORI (starBase), predicted sites supported by Argonaute CLIP-seq

Targets (217):
AASDHPPT, AC092143.1, ACTR1B, ACVR2A, ADAM10, ADGRL3, AEBP2, AFF1, AFF4, AKR1B1, ANKH, ANKMY2, ANKRD52, AP1G1, AQP4, ARF1, ARF3, ARHGEF3, ARHGEF7, ARPP19, ATF2, BARD1, BCL2L11, BICRA, BST2,
CAB39, CAMK2N2, CAP1, CAPNS1, CBLN4, CCND1, CCT6A, CDKN2B, CEMIP, CERK, CFL1, CHP1, CMTM6, CPD, CREB3L2, CRIP2, CTTNBP2NL, DAG1, DCBLD2, DCUN1D4, DESI2, DNAJC24, DOCK10, EDEM3, EFCAB14,
EHF, EPC2, EPHB2, EPS15, ERAP1, EREG, F11R, FAM168B, FAM171A1, FBXL12, FBXL19, FDFT1, FGFR3, FOXM1, FRAT2, FSCN1, FZD8, GABRB2, GASK1B, GATAD2B, GDI2, GORASP1, GRSF1, H4C13, HDGFL3,
HDHD5, HELLS, HK2, HOXB6, IGF1R, IL6R, IPO7, JRK, KHDRBS1, KIF5B, KLHL28, KLHL42, KMT2C, LEPROTL1, LITAF, LMBR1, LPP, LRRC47, LSS, MAML1, MAP1B, MBP, MED22, MEF2A, MEF2D,
MOBP, MORF4L2, MYCN, NFIB, NHEJ1, NIN, NKRF, NONO, NPTN, NRARP, NUP155, ONECUT2, OSBPL8, PDPK1, PDXK, PFN2, PGAP1, PHF20, PHLPP2, PIP4P1, PKDCC, POU3F2, PPP2R1A, PRR12, PTGES2,
PTPRE, PTTG1IP, PUDP, RAB14, RAB5A, RAN, REEP3, RNF122, RPL13, RRAGD, RUBCN, RYBP, SEC16A, SEC23A, SEC23IP, SETD5, SETD7, SFPQ, SFXN4, SGK1, SH3GL2, SHISA5, SIK2, SLC35D4, SLC39A14,
SLC7A11, SLC7A2, SMARCA2, SMCR8, SMNDC1, SNIP1, SNRNP48, SOBP, SORBS2, SPHK2, SPPL3, SPSB1, SPTBN1, SRP54, SRP68, SSU72, STC1, STEAP2, STING1, STK26, STK35, STK4, SUGP2, SURF4, SWAP70,
SYNPO2L, SZRD1, TBC1D2B, TBC1D9B, TBX1, TEAD1, TGM2, TIAM1, TMED2, TMEM143, TMEM170B, TMEM33, TNFSF15, TNRC6C, TOP2B, TOR4A, TRAM1, TRIAP1, TRIM3, TRIM35, TRIP13, TSC1, TUBB3, UBN1, UBXN4,
UQCRQ, USP37, USP46, VAPA, VIM, WDR47, YTHDC1, YWHAZ, ZBTB10, ZC3H14, ZCCHC24, ZFP36L1, ZIC2, ZMIZ2, ZMYND19, ZNF516, ZNF644
